Set: embryonic lethal WBPhenotype:0000050 (part 2 of 2)
Species: Caenorhabditis elegans
Database: WormEnrichr library Phenotypes WormBase 2018
Set type: genes associated with a phenotype

Genes, continued:
math-1, math-33, mau-2, mbk-1, mbk-2, mboa-6, mccc-2, mcm-2, mcm-3, mcm-3AP, mcm-4, mcm-5, mcm-6, mcm-7, mcp-1, mctp-1, mdf-1, mdf-2, mdh-2, mdl-1, mdt-10, mdt-11, mdt-15, mdt-17, mdt-18,
mdt-19, mdt-22, mdt-26, mdt-27, mdt-28, mdt-30, mdt-31, mdt-4, mdt-6, mdt-8, mdt-9, mec-7, mec-8, meg-3, mei-1, mei-2, mek-2, mel-11, mel-26, mel-28, mel-32, melo-1, melo-2, melo-3, memb-1,
memb-2, memi-2, memi-3, mes-1, mes-3, mes-4, mes-6, mesp-1, metl-1, metl-17, mev-1, mex-1, mex-3, mex-5, mex-6, mfap-1, mff-2, mfsd-13.2, mgl-2, mif-2, mig-1, mig-10, mig-14, mig-22, mig-32,
mig-38, mig-39, mig-5, mig-6, mir-1831, mis-12, mix-1, mjl-1, mlc-4, mlc-5, mlh-1, mlt-11, mltn-3, mltn-4, mltn-5, mma-1, mmaa-1, mml-1, mnat-1, mnp-1, moa-2, mog-1, mog-2, mog-3, mog-4,
mog-5, mog-7, mom-1, mom-2, mom-4, mom-5, mop-25.1, mop-25.2, morc-1, mpk-1, mppb-1, mps-1, mre-11, mrg-1, mrp-4, mrpl-1, mrpl-10, mrpl-11, mrpl-13, mrpl-15, mrpl-16, mrpl-17, mrpl-18, mrpl-19, mrpl-20,
mrpl-22, mrpl-23, mrpl-24, mrpl-28, mrpl-30, mrpl-32, mrpl-34, mrpl-37, mrpl-38, mrpl-4, mrpl-40, mrpl-41, mrpl-42, mrpl-44, mrpl-45, mrpl-47, mrpl-48, mrpl-49, mrpl-50, mrpl-51, mrpl-54, mrpl-9, mrps-10, mrps-11, mrps-12,
mrps-14, mrps-15, mrps-16, mrps-17, mrps-18.C, mrps-18A, mrps-18B, mrps-18C, mrps-2, mrps-21, mrps-22, mrps-23, mrps-24, mrps-25, mrps-26, mrps-27, mrps-30, mrps-33, mrps-34, mrps-35, mrps-5, mrps-9, mrt-1, msh-4, msh-5,
msp-152, msp-31, msp-33, msp-45, msp-64, mtch-1, mtk-1, mtl-1, mtm-1, mtm-3, mtr-4, mus-101, mut-7, mvk-1, myo-1, myo-3, mys-1, nap-1, nars-1, nas-7, nas-9, nasp-2, natc-1, nath-10, nbs-1,
ncbp-1, ncbp-2, ncr-1, ncs-6, ncx-1, ndab-2, ndc-80, ndg-4, ndk-1, ndua-13, ndua-2, ndua-5, ndua-8, ndub-10, ndub-11, ndub-2, ndub-3, ndub-5, ndub-6, ndub-7, ndub-8, nduc-2, nduf-11, nduf-2.2, nduf-6,
nduf-7, nduf-9, ndus-8, nduv-2, ndx-6, ned-8, neg-1, nemp-1, nep-3, nex-2, nex-3, nfm-1, nfs-1, ngp-1, nhr-2, nhr-23, nhr-247, nhr-25, nhr-288, nhr-49, nhr-58, nhr-6, nhr-60, nhr-61, nhr-66,
nhr-67, nhr-8, nhr-80, nhr-86, nhr-91, nhx-1, nhx-4, nhx-6, nipi-3, nkb-1, nlp-20, nlp-39, nlp-48, nlp-55, nlr-1, nmad-1, nmat-2, nmt-1, nmy-1, nmy-2, noah-1, noah-2, nob-1, nog-1, nol-10,
nol-14, nol-16, nol-56, nol-58, nop-1, nos-1, nos-2, npax-4, npl-4.1, npl-4.2, npp-1, npp-10, npp-11, npp-12, npp-13, npp-14, npp-15, npp-19, npp-2, npp-20, npp-21, npp-3, npp-4, npp-5, npp-6,
npp-7, npp-8, npp-9, npr-30, nprt-1, nrd-1, nrf-5, nrf-6, nse-1, nsf-1, nspa-11, nspb-1, nspb-2, nspb-3, nspb-4, nspb-5, nsph-3.1, nssp-21, nssp-44, nssp-65, nssp-7, nstp-10, nstp-3, nsun-1, ntfc-1,
ntl-2.1, ntl-3, ntl-4, ntl-9, nucl-1, nud-1, nuo-1, nuo-2, nuo-3, nuo-4, nuo-5, nuo-6, nxf-1, nxf-2, nxt-1, oac-39, obr-1, obr-2, ogdh-1, oig-3, ola-1, oma-1, oma-2, ooc-3, ooc-5,
oops-1, orc-1, orc-2, orc-5, osm-8, ost-1, osta-2, ostb-1, ostd-1, oxa-1, paa-1, pab-1, pab-2, pabp-2, pad-1, pad-2, paf-2, pafo-1, pah-1, pak-1, pal-1, pam-1, pap-1, papl-1, par-1,
par-2, par-3, par-4, par-5, par-6, pars-1, pas-1, pas-2, pas-3, pas-4, pas-5, pas-6, pas-7, pash-1, pat-10, pat-12, pat-2, pat-3, pat-4, pat-6, pat-9, patr-1, pax-3, paxt-1, pbrm-1,
pbs-1, pbs-2, pbs-3, pbs-4, pbs-5, pbs-6, pbs-7, pcf-11, pch-2, pcm-1, pcn-1, pcp-5, pcyt-2.1, pdcd-2, pdha-1, pdhb-1, pdi-2, pdr-1, peb-1, perm-1, perm-2, perm-3, perm-4, perm-5, pes-1,
pfd-1, pfd-2, pfd-3, pfd-5, pfd-6, pfk-1.1, pfn-1, pgap-1, pgl-3, pgm-1, pgm-2, pgm-3, pgp-9, pgs-1, pha-1, pha-4, phb-1, phb-2, phdh-1, phf-5, phg-1, pho-1, pid-3, pie-1, piga-1,
pigb-1, pign-1, pigu-1, pigv-1, pir-1, pir-2, pitr-1, pkc-3, plk-1, plk-2, plp-1, plrg-1, plst-1, pmk-2, pmlr-1, pmr-1, pms-2, pmt-1, pnk-1, pno-1, pod-1, pod-2, pola-1, pold-1, pold-2,
pole-1, pole-2, pole-3, pop-1, popl-1, pos-1, ppfr-1, ppfr-4, pph-4.1, pph-5, pph-7, ppk-1, pptr-1, pptr-2, pqn-22, pqn-41, pqn-51, pqn-59, pqn-80, pqn-96, praf-3, prcc-1, prg-2, pri-1, pri-2,
prkl-1, prmt-5, pro-2, prp-17, prp-18, prp-19, prp-21, prp-3, prp-31, prp-38, prp-39, prp-4, prp-40, prp-6, prp-8, prp-9, prpf-4, prps-1, prx-10, prx-12, prx-13, prx-14, prx-19, prx-5, psf-1,
psf-2, psf-3, pst-1, pstk-1, ptc-1, ptc-2, ptc-3, ptp-2, ptp-3, ptr-2, ptr-24, ptr-25, ptr-4, ptr-6, puf-11, puf-12, puf-3, pxl-1, pxn-2, pygl-1, pygo-1, pyk-1, pyp-1, pyr-1, qars-1,
qua-1, R04B5.1, R04F11.2, R04F11.5, R05D11.9, R05D3.8, R05G9.3, R05H5.3, R07E5.17, R07E5.19, R08F11.1, R09F10.3, R09F10.8, R10D12.10, R10E8.6, R10H10.3, R10H10.4, R119.1, R119.3, R119.5, R11D1.13, R12C12.7, R12E2.11, R13A1.10, R13A5.7,
R13D7.5, R144.11, R144.3, R186.3, R186.8, R53.4, rab-1, rab-10, rab-11.1, rab-18, rab-21, rab-5, rab-6.1, rab-6.2, rab-7, rab-8, rac-2, rac-3, rack-1, rad-4, rad-50, rad-51, rad-54.B, rad-7, rad-8,
rad-9, rae-1, ragc-1, ran-1, ran-2, ran-3, ran-4, ran-5, rars-1, rars-2, rba-1, rbbp-5, rbm-22, rbm-25, rbm-28, rbm-34, rbm-39, rbmx-2, rbpl-1, rbr-2, rbx-1, rde-1, rde-3, rec-8, ref-1,
rege-1, repo-1, rev-1, rfc-1, rfc-2, rfc-3, rfc-4, rfl-1, rfp-1, rft-1, rft-2, rga-2, rga-3, rga-4, rga-8, rgr-1, rgs-10, rgs-9, rha-1, rha-2, rhgf-1, rhgf-2, rhgf-3, rho-1, rhr-1,
rib-1, rib-2, ribo-1, ric-3, ric-8, rig-1, rig-4, ril-1, ril-2, riok-1, riok-2, rle-1, rmd-1, rme-1, rme-2, rme-8, rmh-1, rmh-2, rml-1, rml-5, rnf-113, rnf-121, rnf-145, rnp-2, rnp-4,
rnp-5, rnp-6, rnp-7, rnp-9, rnr-1, rnr-2, rnt-1, rod-1, rog-1, rol-3, rpa-1, rpa-2, rpac-40, rpap-2, rpb-10, rpb-11, rpb-12, rpb-2, rpb-3, rpb-4, rpb-5, rpb-6, rpb-7, rpb-8, rpc-1,
rpc-2, rpl-10a, rpl-10L, rpl-11.1, rpl-12, rpl-13, rpl-13A, rpl-14, rpl-15, rpl-17, rpl-18, rpl-18A, rpl-19, rpl-21, rpl-22, rpl-23, rpl-23A.1, rpl-23A.2, rpl-24, rpl-26, rpl-27, rpl-27A, rpl-28, rpl-3, rpl-30,
rpl-31, rpl-34, rpl-35, rpl-35A, rpl-36, rpl-36A, rpl-37.1, rpl-37.2, rpl-37A, rpl-39, rpl-4, rpl-5, rpl-6, rpl-7, rpl-7A, rpl-8, rpl-9, rplp-0, rplp-1, rplp-2.1, rplp-2.2, rpn-1, rpn-11, rpn-2, rpn-3,
rpn-5, rpn-6.1, rpn-7, rpn-8, rpn-9, rpoa-12, rpoa-2, rps-10, rps-11, rps-12, rps-13, rps-14, rps-15, rps-15A, rps-16, rps-17, rps-19, rps-2, rps-20, rps-21, rps-23, rps-25, rps-26, rps-27, rps-27A,
rps-29, rps-3, rps-3A, rps-4, rps-5, rps-7, rps-9, rpsa-1, rpt-1, rpt-2, rpt-3, rpt-4, rpt-5, rpt-6, rrf-3, rrp-1, rrsr-1, rsa-1, rsa-2, rskn-2, rsl-24D1, rsp-1, rsp-2, rsp-3, rsp-4,
rsp-5, rsp-6, rsp-7, rsp-8, rsr-1, rsr-2, rtfo-1, ruvb-1, ruvb-2, sacm-1L, sacy-1, sago-1, sago-2, sam-4, sams-5, san-1, sand-1, sao-1, sap-140, sap-49, saps-1, sar-1, sars-1, sars-2, sart-3,
sas-1, sas-4, sas-5, sas-6, sas-7, sax-2, sax-3, sbp-1, sca-1, scc-1, scc-2, scc-3, scly-1, sco-1, scp-1, scpl-4, scrt-1, sdc-2, sde-2, sdha-1, sdha-2, sdhb-1, sdhd-1, sds-22, sdz-24,
sdz-28, sdz-30, sdz-38, sdz-7, sea-2, sec-10, sec-12, sec-15, sec-16A.1, sec-23, sec-24.2, sec-3, sec-31, sec-5, sec-61.A, sec-61.G, sec-62, sel-5, sel-8, sem-5, sep-1, ser-3, set-1, set-16, set-33,
set-4, sex-1, sfa-1, sft-4, sftb-1, sftb-2, sftd-3, sgk-1, sgo-1, sgt-1, sig-7, sin-3, skn-1, sknr-1, skp-1, skr-1, skr-10, skr-17, skr-2, skr-7, skr-8, skr-9, slc-17.2, slc-25A37, slc-25A42,
slc-25A51, sld-2, sld-5, sle-1, sluh-7, slx-1, smc-3, smc-4, smc-5, smc-6, smg-6, smgl-1, smgl-2, smi-1, smk-1, smn-1, smo-1, smr-1, smrd-1, smu-1, smu-2, smz-2, sna-1, sna-2, sna-3,
snap-1, snap-29, snb-2, snf-10, snfc-5, snpc-1.1, snpc-3.4, snpc-4, snpn-1, snr-1, snr-2, snr-3, snr-4, snr-5, snr-6, snr-7, snrp-200, snrp-3, snt-2, snu-13, snu-23, snu-66, snx-1, sop-3, sos-1,
sox-2, spc-1, spcs-1, spcs-2, spcs-3, spd-1, spd-2, spd-5, spdl-1, spe-15, spe-26, spg-7, spig-1, spin-2, spk-1, spn-4, spo-11, spot-1, spt-16, spt-5, sptf-3, sptl-1, spv-1, sqst-5, sqt-1,
sqt-3, sqv-2, sqv-3, sqv-4, sqv-5, sqv-7, src-1, src-2, srd-27, srd-28, srd-42, srdf-2.1, sre-56, srg-31, srh-11, srh-132, srh-215, srh-28, srh-48, sri-17, sri-55, sri-58, sri-59, srj-34, srlf-3,
srpa-68, srpa-72, srrt-1, srt-60, sru-41, srx-112, srxa-10, srz-23, srz-4, srz-80, ssb-1, ssl-1, stam-1, stau-1, stc-1, stip-1, stl-1, str-102, str-245, str-81, strd-1, stt-3, stu-11, stu-12, stu-13,
stu-14, stu-15, stu-8, stu-9, sucg-1, such-1, sucl-1, sucl-2, suf-1, sumv-2, sun-1, sup-26, sup-35, sup-37, sup-39, sup-9, sups-1, sur-2, sur-6, sut-1, swd-2.2, swsn-1, swsn-2.2, swsn-3, swsn-4,
swsn-6, swsn-7, swsn-9, syd-9, syf-1, syf-2, syf-3, sym-1, sym-2, symk-1, syp-1, syp-2, syp-3, syp-5, syp-6, sys-1, syx-4, syx-5, syx-7, szy-2, szy-4, szy-5, T01C3.11, T01D1.4, T01G5.8,
T01H3.2, T02G5.11, T02H6.11, T03D3.8, T04A8.7, T04A8.8, T04D3.5, T04G9.4, T04G9.7, T05B11.7, T05G5.4, T05H4.15, T06D8.2, T06E4.5, T06G6.11, T07D10.8, T07F10.5, T07G12.8, T08B1.1, T08B2.11, T09A5.5, T09B4.2, T09B9.4, T10B11.8, T10B5.3,
T10E9.6, T10G3.1, T12A7.7, T13C5.10, T13F2.6, T14B4.1, T14B4.3, T14B4.8, T15B7.1, T16G12.1, T19A6.4, T19B4.5, T19D12.1, T19D12.2, T19H12.2, T20B12.3, T20B12.7, T20D3.14, T21B10.3, T22D1.5, T22H9.1, T23B12.6, T23D8.3, T24A6.1, T24C4.5,
T24D1.3, T24E12.6, T24G10.2, T25B9.9, T25G3.3, T26A8.4, T26C12.1, T26C5.3, T26C5.4, T26E3.7, T26E4.18, T26G10.1, T27C4.5, T28B8.4, T28D6.5, T28D6.6, tac-1, tads-1, taf-1, taf-10, taf-12, taf-2, taf-4, taf-5, taf-6.2,
taf-9, tag-151, tag-267, tag-335, tag-342, tam-1, tank-1, tars-1, tass-1, tat-1, tat-5, tba-1, tba-2, tba-4, tbb-1, tbb-2, tbb-4, tbc-1, tbc-2, tbcd-1, tbce-1, tbg-1, tbp-1, tbx-31, tbx-33,
tbx-8, tbx-9, tcer-1, tct-1, teg-4, ten-1, tfg-1, tgs-1, thk-1, thoc-2, thoc-5, thoc-7, thum-3, tiar-1, timm-17B.1, timm-23, tin-10, tin-44, tin-9.1, tin-9.2, tir-1, tkr-3, tkt-1, tlf-1, tlk-1,
tln-1, tmed-10, tmem-131, tni-1, tni-4, toe-1, tofu-2, tofu-5, tofu-6, tol-1, tom-1, tomm-20, tomm-22, tomm-40, top-1, top-2, tor-2, tost-1, tpa-1, tph-1, tpst-2, tpxl-1, tra-1, trap-1, trap-2,
trcs-1, trcs-2, trd-1, tre-1, tre-5, tres-1, trhr-1, trmt-6, trpa-1, trpp-3, trpp-8, trr-1, try-1, tsfm-1, tsg-101, tsn-1, tsr-1, tsr-2, ttb-1, ttc-4, ttll-5, ttn-1, tufm-1, tufm-2, twk-26,
twk-31, twk-4, txdc-9, txt-17, tyms-1, uaf-1, uaf-2, uba-1, uba-2, ubc-12, ubc-13, ubc-14, ubc-18, ubc-3, ubc-9, ubh-4, ubq-1, ubq-2, ubxn-3, ucr-1, ucr-11, ucr-2.3, uev-2, ufd-1, ufd-3,
uggt-2, ula-1, ulp-1, ulp-2, ulp-4, umps-1, unc-108, unc-11, unc-112, unc-116, unc-120, unc-130, unc-15, unc-17, unc-22, unc-30, unc-32, unc-37, unc-39, unc-41, unc-45, unc-52, unc-59, unc-60, unc-61,
unc-62, unc-70, unc-73, unc-78, unc-84, unc-85, unc-94, unc-97, uri-1, use-1, usp-39, utp-11, utp-20, utx-1, vab-1, vab-10, vab-19, vab-2, vab-23, vab-7, vang-1, vars-1, VB0393L.2, vbh-1, vep-1,
vep-2, vgln-1, vha-1, vha-10, vha-11, vha-12, vha-13, vha-14, vha-15, vha-17, vha-2, vha-20, vha-3, vha-4, vha-5, vha-6, vha-8, vha-9, vhp-1, vig-1, vit-3, vit-4, vit-5, VM106R.1, vpr-1,
vps-11, vps-16, vps-18, vps-2, vps-24, vps-26, vps-28, vps-32.1, vps-32.2, vps-33.1, vps-35, vps-37, vps-39, vps-4, vps-41, vrk-1, vtip-1, W02A11.6, W02D9.2, W02F12.1, W03A5.1, W03C9.5, W04B5.5, W04D2.4, W05F2.6,
W05G11.2, W06D11.3, W06E11.1, W07E11.1, W10C8.4, wago-2, wah-1, wapl-1, wars-1, wbp-11, wdr-12, wdr-20, wdr-23, wdr-46, wdr-5.1, wdr-54, wdr-62, wee-1.3, wip-1, wrm-1, wrt-4, wsp-1, wts-1, wve-1, wwp-1,
xnd-1, xpa-1, xpb-1, xpd-1, xpf-1, xpg-1, xpo-1, xpo-2, xrn-1, xrn-2, Y105C5A.1, Y105C5A.28, Y105E8A.20, Y106G6H.6, Y10G11A.1, Y110A7A.9, Y111B2A.1, Y111B2A.12, Y111B2A.25, Y113G7C.1, Y116A8C.33, Y11D7A.16, Y17G7B.18, Y19D2B.1, Y22D7AL.10,
Y27F2A.11, Y37B11A.8, Y37H9A.5, Y38E10A.24, Y38E10A.33, Y39A1A.22, Y39B6A.13, Y39B6A.25, Y39B6A.3, Y39B6A.49, Y39C12A.2, Y39E4B.10, Y39E4B.11, Y39G10AR.11, Y39G10AR.9, Y40B1B.7, Y41C4A.11, Y41C4A.7, Y41D4B.4, Y43D4A.10, Y43E12A.3, Y45F10B.13, Y45F10D.7, Y45F3A.6, Y46E12BL.2,
Y46G5A.6, Y46H3C.4, Y47D3A.20, Y47G6A.14, Y47G6A.15, Y47G6A.18, Y47G6A.31, Y48A6C.10, Y48A6C.2, Y48A6C.6, Y48B6A.13, Y48D7A.1, Y48E1B.3, Y48G8AL.15, Y48G8AL.7, Y49E10.21, Y49F6B.2, Y49G5B.1, Y51A2A.4, Y51H7BR.8, Y51H7C.41, Y52B11A.11, Y53C10A.15, Y53C12B.1, Y53F4B.40,
Y53G8AM.8, Y53G8AR.6, Y54E10BL.1, Y54E10BR.2, Y54F10AR.1, Y54G11A.7, Y54G9A.5, Y54G9A.7, Y54H5A.2, Y55F3BR.2, Y56A3A.28, Y57A10A.27, Y57A10A.5, Y57E12AL.6, Y57G11C.1147, Y57G11C.31, Y57G11C.t1, Y57G7A.5, Y61A9LA.10, Y61A9LA.5, Y62E10A.23, Y62F5A.12, Y64G10A.2, Y65B4A.4, Y65B4A.8,
Y65B4BL.6, Y65B4BL.7, Y66D12A.16, Y67A10A.3, Y67D2.2, Y67H2A.10, Y69A2AR.18, Y69H2.3, Y71F9AL.12, Y71F9AL.6, Y71F9AL.7, Y71F9AM.8, Y71F9B.6, Y71G12B.13, Y71G12B.27, Y71G12B.28, Y71H2AM.20, Y71H2B.2, Y73B3A.18, Y73B3A.3, Y73B3A.9, Y73B3B.1, Y73B3B.3, Y73B3B.5, Y73F4A.2,
Y75B12A.1, Y75B8A.33, Y77E11A.7, Y80D4G.1, Y82E9BR.10, Y82E9BR.2, Y82E9BR.3, Y8A9A.3, Y95B8A.4, Y95D11A.1, yars-1, yars-2, yju-2, ykt-6, ythc-2, ZC196.8, ZC204.6, ZC262.7, ZC328.3, ZC434.4, ZC477.2, ZC8.6, zen-4, zer-1, zfp-1,
zfp-2, zhp-3, zhp-4, zif-1, zig-5, zim-2, zim-3, zipt-11, zipt-2.4, ZK1098.9, ZK1127.4, ZK1127.5, ZK1225.7, ZK1307.9, ZK265.7, ZK353.3, ZK507.1, ZK507.3, ZK632.11, ZK678.3, ZK686.3, ZK792.5, ZK795.3, ZK809.5, ZK856.11,
ZK858.5, ZK899.2, ZK973.11, ZK973.9, znf-593, znf-622, zoo-1, ztf-11, ztf-18, ztf-27, ztf-3, zwl-1, zyg-1, zyg-11, zyg-12, zyg-8, zyg-9
